embryonic ventral epidermis (part 2 of 2)
Drosophila melanogaster, Alliance of Genome Resources curated wild-type expression

Epidermis of the ventral region of the embryo.

Identifier: FBbt:00005747
Parent terms: is a ventral ectoderm derivative; is a multicellular structure; part of embryonic epidermis
Child terms with annotated genes: embryonic anal pad (333); embryonic ventral apodeme (39)

Genes expressed here, continued:
- GEFmeso: (embryonic stage 13, RNA in situ); (embryonic stage 15, RNA in situ); 2 more
- geko: (embryonic stage 14, RNA in situ); (embryonic stage 15, RNA in situ); 2 more
- gem: (embryonic stage 14, RNA in situ); (embryonic stage 15, RNA in situ); 2 more
- Gfat1: (embryonic stage 16, RNA in situ); (embryonic stage 13, RNA in situ); 2 more
- GILT1: (embryonic stage 13, RNA in situ); (embryonic stage 15, RNA in situ); 2 more
- Gld: (embryonic stage 14, RNA in situ); (embryonic stage 16, RNA in situ); 2 more
- Gli: (embryonic stage 16, RNA in situ); (embryonic stage 15, RNA in situ); 2 more
- GluRIIC: (embryonic stage 16, RNA in situ); (embryonic stage 14, RNA in situ); 2 more
- Glut4EF (Glucose transporter 4 enhancer factor): (embryonic stage 14, RNA in situ); (embryonic stage 15, RNA in situ); 2 more
- Gp150: (embryonic stage 16, RNA in situ); (embryonic stage 13, RNA in situ); 2 more
- Gp93: (embryonic stage 14, RNA in situ); (embryonic stage 13, RNA in situ); 2 more
- grh: (embryonic stage 14, RNA in situ); (embryonic stage 15, RNA in situ); 2 more
- Grp170: (embryonic stage 16, RNA in situ); (embryonic stage 13, RNA in situ); 2 more
- Gs1: (embryonic stage 16, RNA in situ); (embryonic stage 14, RNA in situ); 2 more
- Gs2: (embryonic stage 14, RNA in situ); (embryonic stage 13, RNA in situ); 2 more
- gsb: (embryonic stage 13, RNA in situ); (embryonic stage 16, RNA in situ); 2 more
- GstE6: (embryonic stage 16, RNA in situ); (embryonic stage 15, RNA in situ); 2 more
- GstT4: (embryonic stage 16, RNA in situ); (embryonic stage 13, RNA in situ); 2 more
- gukh: (embryonic stage 16, RNA in situ); (embryonic stage 15, RNA in situ); 2 more
- H2.0: (embryonic stage 15, RNA in situ); (embryonic stage 14, RNA in situ); 2 more
- Hacd1: (embryonic stage 16, RNA in situ); (embryonic stage 14, RNA in situ); 2 more
- Hat1: (embryonic stage 15, RNA in situ); (embryonic stage 13, RNA in situ); 2 more
- Hex-A: (embryonic stage 15, RNA in situ); (embryonic stage 14, RNA in situ); 2 more
- Hexo1: (embryonic stage 16, RNA in situ); (embryonic stage 15, RNA in situ); 2 more
- hgo: (embryonic stage 16, RNA in situ); (embryonic stage 14, RNA in situ); 2 more
- hid: (embryonic stage 13, RNA in situ); (embryonic stage 15, RNA in situ); 2 more
- Hmgcr (HMG Coenzyme A reductase): (embryonic stage 15, RNA in situ); (embryonic stage 13, RNA in situ); 2 more
- Hmgs: (embryonic stage 16, RNA in situ); (embryonic stage 13, RNA in situ); 2 more
- how: (embryonic stage 15, RNA in situ); (embryonic stage 14, RNA in situ); 2 more
- Hpd (4-hydroxyphenylpyruvate dioxygenase): (embryonic stage 16, RNA in situ); (embryonic stage 13, RNA in situ); 2 more
- Hr39: (embryonic stage 16, RNA in situ); (embryonic stage 14, RNA in situ); 2 more
- ich (ichor): (embryonic stage 15, RNA in situ); (embryonic stage 14, RNA in situ); 2 more
- Idh: (embryonic stage 14, RNA in situ); (embryonic stage 15, RNA in situ); 2 more
- ImpE1: (embryonic stage 16, RNA in situ); (embryonic stage 14, RNA in situ); 2 more
- ImpE2 (Ecdysone-inducible gene E2): (embryonic stage 16, RNA in situ); (embryonic stage 13, RNA in situ); 2 more
- ImpL1: (embryonic stage 13, RNA in situ); (embryonic stage 16, RNA in situ); 2 more
- ImpL2: (embryonic stage 13, RNA in situ); (embryonic stage 16, RNA in situ); 2 more
- ine: (embryonic stage 13, RNA in situ); (embryonic stage 15, RNA in situ); 2 more
- inv: (embryonic stage 15, RNA in situ); (embryonic stage 14, RNA in situ); 2 more
- Inx2: (embryonic stage 15, RNA in situ); (embryonic stage 14, RNA in situ); 2 more
- Inx3: (embryonic stage 15, RNA in situ); (embryonic stage 16, RNA in situ); 2 more
- IP3K2: (embryonic stage 14, RNA in situ); (embryonic stage 13, RNA in situ); 2 more
- jagn: (embryonic stage 13, RNA in situ); (embryonic stage 15, RNA in situ); 2 more
- jbug: (embryonic stage 16, RNA in situ); (embryonic stage 15, RNA in situ); 2 more
- Jhbp2: (embryonic stage 16, RNA in situ); (embryonic stage 14, RNA in situ); 2 more
- ken: (embryonic stage 14, RNA in situ); (embryonic stage 16, RNA in situ); 2 more
- kkv: (embryonic stage 16, RNA in situ); (embryonic stage 14, RNA in situ); 2 more
- klu: (embryonic stage 15, RNA in situ); (embryonic stage 14, RNA in situ); 2 more
- kmr: (embryonic stage 15, RNA in situ); (embryonic stage 14, RNA in situ); 2 more
- kni: (embryonic stage 15, RNA in situ); (embryonic stage 14, RNA in situ); 2 more
- knk: (embryonic stage 14, RNA in situ); (embryonic stage 16, RNA in situ); 2 more
- knrl: (embryonic stage 14, RNA in situ); (embryonic stage 13, RNA in situ); 2 more
- Kr-h1 (Kruppel homolog 1): (embryonic stage 16, RNA in situ); (embryonic stage 14, RNA in situ); 2 more
- kst: (embryonic stage 15, RNA in situ); (embryonic stage 13, RNA in situ); 2 more
- kune: (embryonic stage 13, RNA in situ); (embryonic stage 16, RNA in situ); 2 more
- l(1)G0320: (embryonic stage 15, RNA in situ); (embryonic stage 13, RNA in situ); 2 more
- l(3)neo38: (embryonic stage 14, RNA in situ); (embryonic stage 15, RNA in situ); 2 more
- Lac: (embryonic stage 16, RNA in situ); (embryonic stage 14, RNA in situ); 2 more
- LanA: (embryonic stage 14, RNA in situ); (embryonic stage 16, RNA in situ); 2 more
- lbl: (embryonic stage 14, RNA in situ); (embryonic stage 13, RNA in situ); 2 more
- lbm: (embryonic stage 13, RNA in situ); (embryonic stage 14, RNA in situ); 2 more
- lin-28: (embryonic stage 15, RNA in situ); (embryonic stage 14, RNA in situ); 2 more
- Lmpt: (embryonic stage 15, RNA in situ); (embryonic stage 14, RNA in situ); 2 more
- lncRNA:CR42862: (embryonic stage 13, RNA in situ); (embryonic stage 16, RNA in situ); 2 more
- lolal: (embryonic stage 13, RNA in situ); (embryonic stage 14, RNA in situ); 2 more
- Lrch: (embryonic stage 15, RNA in situ); (embryonic stage 14, RNA in situ); 2 more
- Lrt: (embryonic stage 14, RNA in situ); (embryonic stage 16, RNA in situ); 2 more
- mas: (embryonic stage 14, RNA in situ); (embryonic stage 13, RNA in situ); 2 more
- Mcm7: (embryonic stage 13, RNA in situ); (embryonic stage 15, RNA in situ); 2 more
- mdu: (embryonic stage 14, RNA in situ); (embryonic stage 13, RNA in situ); 2 more
- mew: (embryonic stage 15, RNA in situ); (embryonic stage 13, RNA in situ); 2 more
- mey (morpheyus): (embryonic stage 15, RNA in situ); (embryonic stage 13, RNA in situ); 2 more
- mgl: (embryonic stage 14, RNA in situ); (embryonic stage 13, RNA in situ); 2 more
- MICAL-like: (embryonic stage 14, RNA in situ); (embryonic stage 13, RNA in situ); 2 more
- miple1: (embryonic stage 15, RNA in situ); (embryonic stage 14, RNA in situ); 2 more
- miple2: (embryonic stage 14, RNA in situ); (embryonic stage 15, RNA in situ); 2 more
- mira: (embryonic stage 14, RNA in situ); (embryonic stage 16, RNA in situ); 2 more
- Mkp3: (embryonic stage 15, RNA in situ); (embryonic stage 14, RNA in situ); 2 more
- mld: (embryonic stage 15, RNA in situ); (embryonic stage 13, RNA in situ); 2 more
- mlt (mulet): (embryonic stage 13, RNA in situ); (embryonic stage 14, RNA in situ); 2 more
- Moe: (embryonic stage 14, RNA in situ); (embryonic stage 13, RNA in situ); 2 more
- msb1l: (embryonic stage 13, RNA in situ); (embryonic stage 15, RNA in situ); 2 more
- Msp300: (embryonic stage 13, RNA in situ); (embryonic stage 14, RNA in situ); 2 more
- Msr-110: (embryonic stage 14, RNA in situ); (embryonic stage 15, RNA in situ); 2 more
- MsrA: (embryonic stage 13, RNA in situ); (embryonic stage 15, RNA in situ); 2 more
- mtg: (embryonic stage 16, RNA in situ); (embryonic stage 14, RNA in situ); 2 more
- mthl5: (embryonic stage 15, RNA in situ); (embryonic stage 14, RNA in situ); 2 more
- Mvd: (embryonic stage 16, RNA in situ); (embryonic stage 13, RNA in situ); 2 more
- Mvk: (embryonic stage 14, RNA in situ); (embryonic stage 13, RNA in situ); 2 more
- mwh: (embryonic stage 13, RNA in situ); (embryonic stage 16, RNA in situ); 2 more
- Myo61F: (embryonic stage 16, RNA in situ); (embryonic stage 15, RNA in situ); 2 more
- nahoda: (embryonic stage 16, RNA in situ); (embryonic stage 15, RNA in situ); 2 more
- NC2beta: (embryonic stage 16, RNA in situ); (embryonic stage 15, RNA in situ); 2 more
- neo: (embryonic stage 13, RNA in situ); (embryonic stage 15, RNA in situ); 2 more
- Nep2: (embryonic stage 13, RNA in situ); (embryonic stage 14, RNA in situ); 2 more
- Nepl15: (embryonic stage 15, RNA in situ); (embryonic stage 13, RNA in situ); 2 more
- NetA: (embryonic stage 15, RNA in situ); (embryonic stage 13, RNA in situ); 2 more
- NfI: (embryonic stage 15, RNA in situ); (embryonic stage 13, RNA in situ); 2 more
- nkd (naked cuticle): (embryonic stage 16, RNA in situ); (embryonic stage 15, RNA in situ); 2 more
- nmo: (embryonic stage 16, RNA in situ); (embryonic stage 15, RNA in situ); 2 more
- nolo: (embryonic stage 14, RNA in situ); (embryonic stage 15, RNA in situ); 2 more
- Np: (embryonic stage 15, RNA in situ); (embryonic stage 14, RNA in situ); 2 more
- Npc2b: (embryonic stage 14, RNA in situ); (embryonic stage 13, RNA in situ); 2 more
- Nrg (Neuroglian): (embryonic stage 14, RNA in situ); (embryonic stage 13, RNA in situ); 2 more
- nst: (embryonic stage 16, RNA in situ); (embryonic stage 15, RNA in situ); 2 more
- NT1: (embryonic stage 14, RNA in situ); (embryonic stage 16, RNA in situ); 2 more
- Nt5b: (embryonic stage 16, RNA in situ); (embryonic stage 14, RNA in situ); 2 more
- nvy: (embryonic stage 13, RNA in situ); (embryonic stage 16, RNA in situ); 2 more
- nw (narrow): (embryonic stage 14, RNA in situ); (embryonic stage 16, RNA in situ); 2 more
- nyo: (embryonic stage 15, RNA in situ); (embryonic stage 14, RNA in situ); 2 more
- Oatp33Eb: (embryonic stage 16, RNA in situ); (embryonic stage 13, RNA in situ); 2 more
- Obp99a: (embryonic stage 16, RNA in situ); (embryonic stage 14, RNA in situ); 2 more
- obst-B: (embryonic stage 13, RNA in situ); (embryonic stage 16, RNA in situ); 2 more
- odd: (embryonic stage 13, RNA in situ); (embryonic stage 15, RNA in situ); 2 more
- OdsH: (embryonic stage 15, RNA in situ); (embryonic stage 14, RNA in situ); 2 more
- ogre: (embryonic stage 16, RNA in situ); (embryonic stage 14, RNA in situ); 2 more
- Oseg4: (embryonic stage 16, RNA in situ); (embryonic stage 13, RNA in situ); 2 more
- Osi14: (embryonic stage 16, RNA in situ); (embryonic stage 13, RNA in situ); 2 more
- Osi17: (embryonic stage 13, RNA in situ); (embryonic stage 14, RNA in situ); 2 more
- Osi2 (Osiris 2): (embryonic stage 15, RNA in situ); (embryonic stage 16, RNA in situ); 2 more
- Osi24: (embryonic stage 16, RNA in situ); (embryonic stage 13, RNA in situ); 2 more
- Osi3: (embryonic stage 13, RNA in situ); (embryonic stage 15, RNA in situ); 2 more
- Osi6: (embryonic stage 14, RNA in situ); (embryonic stage 13, RNA in situ); 2 more
- Osi7: (embryonic stage 15, RNA in situ); (embryonic stage 14, RNA in situ); 2 more
- osy: (embryonic stage 15, RNA in situ); (embryonic stage 16, RNA in situ); 2 more
- ovo: (embryonic stage 15, RNA in situ); (embryonic stage 16, RNA in situ); 2 more
- p115: (embryonic stage 16, RNA in situ); (embryonic stage 15, RNA in situ); 2 more
- Pal1: (embryonic stage 14, RNA in situ); (embryonic stage 13, RNA in situ); 2 more
- PAPLA1: (embryonic stage 15, RNA in situ); (embryonic stage 13, RNA in situ); 2 more
- Papss (PAPS synthetase): (embryonic stage 13, RNA in situ); (embryonic stage 15, RNA in situ); 2 more
- Pbgs: (embryonic stage 15, RNA in situ); (embryonic stage 13, RNA in situ); 2 more
- pdgy: (embryonic stage 14, RNA in situ); (embryonic stage 13, RNA in situ); 2 more
- Pdi: (embryonic stage 16, RNA in situ); (embryonic stage 15, RNA in situ); 2 more
- Pdk1: (embryonic stage 14, RNA in situ); (embryonic stage 15, RNA in situ); 2 more
- Pdss2: (embryonic stage 13, RNA in situ); (embryonic stage 16, RNA in situ); 2 more
- Pef: (embryonic stage 14, RNA in situ); (embryonic stage 15, RNA in situ); 2 more
- Pex11c: (embryonic stage 16, RNA in situ); (embryonic stage 13, RNA in situ); 2 more
- Pgant1: (embryonic stage 14, RNA in situ); (embryonic stage 13, RNA in situ); 2 more
- Pgant2: (embryonic stage 13, RNA in situ); (embryonic stage 14, RNA in situ); 2 more
- Pgant7: (embryonic stage 16, RNA in situ); (embryonic stage 14, RNA in situ); 2 more
- PGRP-LC: (embryonic stage 13, RNA in situ); (embryonic stage 16, RNA in situ); 2 more
- PH4alphaEFB: (embryonic stage 13, RNA in situ); (embryonic stage 14, RNA in situ); 2 more
- Phk-3 (Pherokine 3): (embryonic stage 13, RNA in situ); (embryonic stage 16, RNA in situ); 2 more
- phtf: (embryonic stage 15, RNA in situ); (embryonic stage 14, RNA in situ); 2 more
- Piezo: (embryonic stage 13, RNA in situ); (embryonic stage 16, RNA in situ); 2 more
- ple: (embryonic stage 14, RNA in situ); (embryonic stage 15, RNA in situ); 2 more
- pot (papillote): (embryonic stage 14, RNA in situ); (embryonic stage 13, RNA in situ); 2 more
- Poxn: (embryonic stage 16, RNA in situ); (embryonic stage 13, RNA in situ); 2 more
- Ppa: (embryonic stage 13, RNA in situ); (embryonic stage 14, RNA in situ); 2 more
- PpD3: (embryonic stage 15, RNA in situ); (embryonic stage 14, RNA in situ); 2 more
- prage: (embryonic stage 16, RNA in situ); (embryonic stage 13, RNA in situ); 2 more
- Prps: (embryonic stage 13, RNA in situ); (embryonic stage 14, RNA in situ); 2 more
- Prx4: (embryonic stage 13, RNA in situ); (embryonic stage 14, RNA in situ); 2 more
- ps: (embryonic stage 13, RNA in situ); (embryonic stage 14, RNA in situ); 2 more
- Ptp4E (Protein tyrosine phosphatase 4E): (embryonic stage 13, RNA in situ); (embryonic stage 16, RNA in situ); 2 more
- Ptpmeg: (embryonic stage 14, RNA in situ); (embryonic stage 13, RNA in situ); 2 more
- PTPMT1: (embryonic stage 13, RNA in situ); (embryonic stage 15, RNA in situ); 2 more
- Ptr: (embryonic stage 13, RNA in situ); (embryonic stage 16, RNA in situ); 2 more
- Pura: (embryonic stage 13, RNA in situ); (embryonic stage 15, RNA in situ); 2 more
- pxb (pxb): (embryonic stage 16, RNA in situ); (embryonic stage 14, RNA in situ); 2 more
- pyd: (embryonic stage 13, RNA in situ); (embryonic stage 14, RNA in situ); 2 more
- qless: (embryonic stage 14, RNA in situ); (embryonic stage 13, RNA in situ); 2 more
- qsm: (embryonic stage 15, RNA in situ); (embryonic stage 13, RNA in situ); 2 more
- qtc: (embryonic stage 13, RNA in situ); (embryonic stage 15, RNA in situ); 2 more
- qua: (embryonic stage 14, RNA in situ); (embryonic stage 15, RNA in situ); 2 more
- Rab23 (Rab23): (embryonic stage 14, RNA in situ); (embryonic stage 16, RNA in situ); 2 more
- rau: (embryonic stage 14, RNA in situ); (embryonic stage 13, RNA in situ); 2 more
- Rcd6: (embryonic stage 16, RNA in situ); (embryonic stage 13, RNA in situ); 2 more
- rdo: (embryonic stage 16, RNA in situ); (embryonic stage 15, RNA in situ); 2 more
- rdx: (embryonic stage 15, RNA in situ); (embryonic stage 14, RNA in situ); 2 more
- reb: (embryonic stage 16, RNA in situ); (embryonic stage 15, RNA in situ); 2 more
- Reg-5: (embryonic stage 14, RNA in situ); (embryonic stage 15, RNA in situ); 2 more
- rhi: (embryonic stage 13, RNA in situ); (embryonic stage 16, RNA in situ); 2 more
- rho (rhomboid): (embryonic stage 13, in situ reporter) PMID:1363086; (embryonic stage 12, in situ reporter) PMID:1363086
- RhoGAP18B: (embryonic stage 16, RNA in situ); (embryonic stage 14, RNA in situ); 2 more
- RhoGEF64C: (embryonic stage 13, RNA in situ); (embryonic stage 14, RNA in situ); 2 more
- RhoL: (embryonic stage 14, RNA in situ); (embryonic stage 13, RNA in situ); 2 more
- rib: (embryonic stage 16, RNA in situ); (embryonic stage 15, RNA in situ); 2 more
- roq: (embryonic stage 15, RNA in situ); (embryonic stage 14, RNA in situ); 2 more
- rpr: (embryonic stage 16, RNA in situ); (embryonic stage 13, RNA in situ); 2 more
- Rsod (Related to Sod): (embryonic stage 16, RNA in situ); (embryonic stage 14, RNA in situ); 2 more
- Rtnl1: (embryonic stage 13, RNA in situ); (embryonic stage 15, RNA in situ); 2 more
- rump: (embryonic stage 15, RNA in situ); (embryonic stage 13, RNA in situ); 2 more
- S: (embryonic stage 15, RNA in situ); (embryonic stage 14, RNA in situ); 2 more
- sala: (embryonic stage 14, RNA in situ); (embryonic stage 15, RNA in situ); 2 more
- sano: (embryonic stage 13, RNA in situ); (embryonic stage 16, RNA in situ); 2 more
- Sar1: (embryonic stage 16, RNA in situ); (embryonic stage 13, RNA in situ); 2 more
- Sarm: (embryonic stage 14, RNA in situ); (embryonic stage 15, RNA in situ); 2 more
- sau: (embryonic stage 14, RNA in situ); (embryonic stage 13, RNA in situ); 2 more
- scaf: (embryonic stage 16, RNA in situ); (embryonic stage 13, RNA in situ); 2 more
- Scr: (embryonic stage 16, RNA in situ); (embryonic stage 15, RNA in situ); 2 more
- Sdc: (embryonic stage 15, RNA in situ); (embryonic stage 16, RNA in situ); 2 more
- sdt: (embryonic stage 14, RNA in situ); (embryonic stage 16, RNA in situ); 2 more
- Sec24CD: (embryonic stage 14, RNA in situ); (embryonic stage 13, RNA in situ); 2 more
- Sec61alpha (Sec61 alpha subunit): (embryonic stage 16, RNA in situ); (embryonic stage 15, RNA in situ); 2 more
- Sec61beta: (embryonic stage 16, RNA in situ); (embryonic stage 13, RNA in situ); 2 more
- Sema2a: (embryonic stage 14, RNA in situ); (embryonic stage 13, RNA in situ); 2 more
- Sema5c: (embryonic stage 14, RNA in situ); (embryonic stage 16, RNA in situ); 2 more
- Septin1: (embryonic stage 15, RNA in situ); (embryonic stage 16, RNA in situ); 2 more
- Ser: (embryonic stage 15, in situ reporter) PMID:9716725; (embryonic stage 15, immunohistochemistry) PMID:9716725
- serp: (embryonic stage 13, RNA in situ); (embryonic stage 15, RNA in situ); 2 more
- sha: (embryonic stage 13, RNA in situ); (embryonic stage 14, RNA in situ); 2 more
- shg: (embryonic stage 14, RNA in situ); (embryonic stage 16, RNA in situ); 2 more
- shn: (embryonic stage 16, RNA in situ); (embryonic stage 14, RNA in situ); 2 more
- Shrm: (embryonic stage 14, RNA in situ); (embryonic stage 13, RNA in situ); 2 more
- sick: (embryonic stage 14, RNA in situ); (embryonic stage 13, RNA in situ); 2 more
- sinu: (embryonic stage 16, RNA in situ); (embryonic stage 15, RNA in situ); 2 more
- siz: (embryonic stage 13, RNA in situ); (embryonic stage 15, RNA in situ); 2 more
- skd: (embryonic stage 13, RNA in situ); (embryonic stage 15, RNA in situ); 2 more
- slbo: (embryonic stage 13, RNA in situ); (embryonic stage 14, RNA in situ); 2 more
- slf (schlaff): (embryonic stage 13, RNA in situ); (embryonic stage 15, RNA in situ); 2 more
- Slh: (embryonic stage 15, RNA in situ); (embryonic stage 13, RNA in situ); 2 more
- slmb: (embryonic stage 13, RNA in situ); (embryonic stage 15, RNA in situ); 2 more
- slow: (embryonic stage 16, RNA in situ); (embryonic stage 13, RNA in situ); 2 more
- slp1: (embryonic stage 16, RNA in situ); (embryonic stage 13, RNA in situ); 2 more
- slp2: (embryonic stage 14, RNA in situ); (embryonic stage 15, RNA in situ); 2 more
- smal: (embryonic stage 14, RNA in situ); (embryonic stage 15, RNA in situ); 2 more
- smash: (embryonic stage 16, RNA in situ); (embryonic stage 13, RNA in situ); 2 more
- sn: (embryonic stage 13, RNA in situ); (embryonic stage 16, RNA in situ); 2 more
- sna: (embryonic stage 16, RNA in situ); (embryonic stage 15, RNA in situ); 2 more
- snsl: (embryonic stage 15, RNA in situ); (embryonic stage 13, RNA in situ); 2 more
- snu (snustorr): (embryonic stage 13, RNA in situ); (embryonic stage 16, RNA in situ); 2 more
- sob: (embryonic stage 15, RNA in situ); (embryonic stage 14, RNA in situ); 2 more
- sog: (embryonic stage 14, RNA in situ); (embryonic stage 16, RNA in situ); 2 more
- Sox21b: (embryonic stage 15, RNA in situ); (embryonic stage 14, RNA in situ); 2 more
- SoxN: (embryonic stage 13, RNA in situ); (embryonic stage 14, RNA in situ); 2 more
- SP1029: (embryonic stage 13, RNA in situ); (embryonic stage 14, RNA in situ); 2 more
- Spase25: (embryonic stage 15, RNA in situ); (embryonic stage 14, RNA in situ); 2 more
- spi: (embryonic stage 15, RNA in situ); (embryonic stage 16, RNA in situ); 2 more
- Spn42Da (Serpin 42Da): (embryonic stage 16, RNA in situ); (embryonic stage 15, RNA in situ); 2 more
- Spn42De (Serpin 42De): (embryonic stage 16, RNA in situ); (embryonic stage 14, RNA in situ); 2 more
- Spn88Ea: (embryonic stage 16, RNA in situ); (embryonic stage 13, RNA in situ); 4 more
- Spred: (embryonic stage 13, RNA in situ); (embryonic stage 16, RNA in situ); 2 more
- sprt: (embryonic stage 13, RNA in situ); (embryonic stage 15, RNA in situ); 2 more
- Srp68: (embryonic stage 14, RNA in situ); (embryonic stage 16, RNA in situ); 2 more
- SrpRalpha: (embryonic stage 16, RNA in situ); (embryonic stage 15, RNA in situ); 2 more
- St1: (embryonic stage 16, RNA in situ); (embryonic stage 15, RNA in situ); 2 more
- step: (embryonic stage 13, RNA in situ); (embryonic stage 15, RNA in situ); 2 more
- stg: (embryonic stage 10, RNA in situ) PMID:10101114; (embryonic stage 9, in situ reporter) PMID:10101114; 1 more
- stv: (embryonic stage 16, RNA in situ); (embryonic stage 14, RNA in situ); 2 more
- Su(H): (embryonic stage 14, RNA in situ); (embryonic stage 15, RNA in situ); 2 more
- Svil: (embryonic stage 16, RNA in situ); (embryonic stage 15, RNA in situ); 2 more
- Swim: (embryonic stage 14, RNA in situ); (embryonic stage 16, RNA in situ); 2 more
- Syn (Synapsin): (embryonic stage 15, RNA in situ); (embryonic stage 16, RNA in situ); 2 more
- Taf13 (TBP-associated factor 13): (embryonic stage 14, RNA in situ); (embryonic stage 15, RNA in situ); 2 more
- tal-1A (tarsal-less 1A): (embryonic stage 13, RNA in situ); (embryonic stage 14, RNA in situ); 2 more
- tal-2A (tarsal-less 2A): (embryonic stage 15, RNA in situ); (embryonic stage 13, RNA in situ); 2 more
- tal-3A: (embryonic stage 13, RNA in situ); (embryonic stage 16, RNA in situ); 2 more
- tal-AA: (embryonic stage 16, RNA in situ); (embryonic stage 13, RNA in situ); 2 more
- Tapdelta: (embryonic stage 14, RNA in situ); (embryonic stage 16, RNA in situ); 2 more
- Targ2: (embryonic stage 14, RNA in situ); (embryonic stage 15, RNA in situ); 2 more
- Tb: (embryonic stage 14, RNA in situ); (embryonic stage 13, RNA in situ); 2 more
- tfc: (embryonic stage 13, RNA in situ); (embryonic stage 14, RNA in situ); 2 more
- Tg: (embryonic stage 13, RNA in situ); (embryonic stage 16, RNA in situ); 2 more
- tkv (thickveins): (embryonic stage 15, RNA in situ); (embryonic stage 14, RNA in situ); 2 more
- tld: (embryonic stage 13, RNA in situ); (embryonic stage 15, RNA in situ); 2 more
- Tm1: (embryonic stage 16, RNA in situ); (embryonic stage 13, RNA in situ); 2 more
- TM9SF2: (embryonic stage 15, RNA in situ); (embryonic stage 16, RNA in situ); 2 more
- Tmem214: (embryonic stage 16, RNA in situ); (embryonic stage 15, RNA in situ); 2 more
- tmod: (embryonic stage 16, RNA in situ); (embryonic stage 13, RNA in situ); 2 more
- tn: (embryonic stage 16, RNA in situ); (embryonic stage 15, RNA in situ); 2 more
- toc (toucan): (embryonic stage 13, RNA in situ); (embryonic stage 15, RNA in situ); 2 more
- Tollo: (embryonic stage 13, RNA in situ) PMID:12617819
- TP53INP: (embryonic stage 14, RNA in situ); (embryonic stage 15, RNA in situ); 2 more
- Tpc1: (embryonic stage 14, RNA in situ); (embryonic stage 15, RNA in situ); 2 more
- TppII: (embryonic stage 15, RNA in situ); (embryonic stage 14, RNA in situ); 2 more
- TRAM (TRAM): (embryonic stage 15, RNA in situ); (embryonic stage 13, RNA in situ); 2 more
- trbd: (embryonic stage 15, RNA in situ); (embryonic stage 16, RNA in situ); 2 more
- trn: (embryonic stage 16, RNA in situ); (embryonic stage 14, RNA in situ); 2 more
- Tsf2: (embryonic stage 16, RNA in situ); (embryonic stage 14, RNA in situ); 2 more
- tsh: (embryonic stage 16, RNA in situ); (embryonic stage 14, RNA in situ); 2 more
- Tsp42Ea: (embryonic stage 15, RNA in situ); (embryonic stage 14, RNA in situ); 2 more
- Tsp42Ee: (embryonic stage 13, RNA in situ); (embryonic stage 15, RNA in situ); 2 more
- Tsp42Ef (Tetraspanin 42Ef): (embryonic stage 14, RNA in situ); (embryonic stage 15, RNA in situ); 2 more
- Tsp42Eh: (embryonic stage 16, RNA in situ); (embryonic stage 15, RNA in situ); 2 more
- Tsp42Ei: (embryonic stage 16, RNA in situ); (embryonic stage 13, RNA in situ); 2 more
- Tsp66E: (embryonic stage 15, RNA in situ); (embryonic stage 13, RNA in situ); 2 more
- Tsp96F (Tetraspanin 96F): (embryonic stage 13, RNA in situ); (embryonic stage 16, RNA in situ); 2 more
- ttk: (embryonic stage 13, RNA in situ); (embryonic stage 14, RNA in situ); 2 more
- TTLL15: (embryonic stage 13, RNA in situ); (embryonic stage 16, RNA in situ); 2 more
- tutl: (embryonic stage 16, RNA in situ); (embryonic stage 15, RNA in situ); 2 more
- tw: (embryonic stage 14, RNA in situ); (embryonic stage 13, RNA in situ); 2 more
- TwdlB: (embryonic stage 16, RNA in situ); (embryonic stage 13, RNA in situ); 2 more
- TwdlD: (embryonic stage 13, RNA in situ); (embryonic stage 14, RNA in situ); 2 more
- TwdlF: (embryonic stage 15, RNA in situ); (embryonic stage 13, RNA in situ); 2 more
- TwdlG: (embryonic stage 16, RNA in situ); (embryonic stage 14, RNA in situ); 2 more
- TwdlL: (embryonic stage 16, RNA in situ); (embryonic stage 13, RNA in situ); 2 more
- TwdlN: (embryonic stage 15, RNA in situ); (embryonic stage 14, RNA in situ); 2 more
- TwdlW: (embryonic stage 16, RNA in situ); (embryonic stage 14, RNA in situ); 2 more
- twr (twisted bristles roughened eye): (embryonic stage 15, RNA in situ); (embryonic stage 13, RNA in situ); 2 more
- Uba5: (embryonic stage 13, RNA in situ); (embryonic stage 15, RNA in situ); 2 more
- Ufc1: (embryonic stage 14, RNA in situ); (embryonic stage 15, RNA in situ); 2 more
- Ufl1: (embryonic stage 14, RNA in situ); (embryonic stage 16, RNA in situ); 2 more
- Ugt36D1: (embryonic stage 13, RNA in situ); (embryonic stage 16, RNA in situ); 2 more
- Ugt50B3: (embryonic stage 14, RNA in situ); (embryonic stage 15, RNA in situ); 2 more
- Unc-115a: (embryonic stage 15, RNA in situ); (embryonic stage 16, RNA in situ); 2 more
- Unc-115b (Uncoordinated 115b): (embryonic stage 16, RNA in situ); (embryonic stage 15, RNA in situ); 2 more
- Vajk2: (embryonic stage 13, RNA in situ); (embryonic stage 15, RNA in situ); 2 more
- Vajk4 (Vajk4): (embryonic stage 14, RNA in situ); (embryonic stage 13, RNA in situ); 2 more
- vari: (embryonic stage 14, RNA in situ); (embryonic stage 15, RNA in situ); 2 more
- Vdup1: (embryonic stage 13, RNA in situ); (embryonic stage 16, RNA in situ); 2 more
- Vps24: (embryonic stage 15, RNA in situ); (embryonic stage 16, RNA in situ); 2 more
- vri: (embryonic stage 14, RNA in situ); (embryonic stage 13, RNA in situ); 2 more
- WASp: (embryonic stage 15, RNA in situ); (embryonic stage 14, RNA in situ); 2 more
- wbl (windbeutel): (embryonic stage 16, RNA in situ); (embryonic stage 13, RNA in situ); 2 more
- Wdr62: (embryonic stage 15, RNA in situ); (embryonic stage 14, RNA in situ); 2 more
- whd: (embryonic stage 13, RNA in situ); (embryonic stage 15, RNA in situ); 2 more
- wnd: (embryonic stage 15, RNA in situ); (embryonic stage 14, RNA in situ); 2 more
- wus: (embryonic stage 14, RNA in situ); (embryonic stage 13, RNA in situ); 2 more
- Xbp1: (embryonic stage 16, RNA in situ); (embryonic stage 14, RNA in situ); 2 more
- Xrp1: (embryonic stage 13, RNA in situ); (embryonic stage 14, RNA in situ); 2 more
- yellow-b (yellow-b): (embryonic stage 14, RNA in situ); (embryonic stage 16, RNA in situ); 2 more
- yellow-e3: (embryonic stage 16, RNA in situ); (embryonic stage 15, RNA in situ); 2 more
- yip2 (yippee interacting protein 2): (embryonic stage 13, RNA in situ); (embryonic stage 15, RNA in situ); 2 more
- zld (zelda): (embryonic stage 15, RNA in situ); (embryonic stage 14, RNA in situ); 2 more

Further genes annotated to more specific terms (239):
CG7841, luna, ND-23, CG9338, Eglp4, CG32344, Myd88, CG5033, ftz-f1, scat, ND-51, Tif-IA, Mpcp2, CG15269, mAcon1, Rrp5, CG8728, mEFG1, wg, CG13551, CG13616, Chchd2, IleRS, Nap1, CG6028,
CG4972, AnxB11, CG42837, dnk, Echs1, Syn1, P32, YME1L, CG13220, NHP2, CG1785, gsb-n, CG10527, CCT1, CG14275, CG32564, Pdhb, Pino, Tmhs, Etfb, Cyt-c-p, CCT5, CG7519, CG13847, CG13005,
Polr1B, OtopLb, CG31381, Sam-S, Agps, CG5762, Art3, CG8654, Pdp1, hry, ND-30, CG17781, CG1986, Cat, CG9993, nop5, row, Past1, LeuRS-m, Vha100-2, Myc, Afg3l2, CG17782, Fkbp39, mthl9,
PCNA, r-l, Ude, CG13377, mRpS31, kdn, kermit, CG11980, emei, SLIRP1, eEF1delta, CG17834, CG11089, Non3, ihog, Sgsh, Noa36, COX5B, VhaAC39-1, CG11771, Pka-R2, ND-B14, ND-19, Wnt4, UQCR-C2,
CG6937, ATPsynG, RnrS, CG17780, ATPsynO, CG4324, Tom20, CG11267, Rab5, ath, CCT4, eve, ND-42, l(1)G0289, Efhc1.2, Rbf, Hsp60A, CG9281, AhcyL1, mRpS30, Lipt1, yin, Ak2, CG11076, Tsp74F,
boi, TFAM, fok, CG33111, mRpL19, l(3)07882, aus, CG8468, CG18135, mRpS10, RnrL, PolD1, CG15118, clu, Nle, ATPsynF, mRpL45, kcc, ATPsyngamma, cad, Idh3a, form3, CCT8, CG5087, CG8531,
Dph5, Cyt-c1, CG31871, Nopp140, superdeath, chk, RFeSP, Pld, NFAT, CG12091, CG10565, Sec22, Vha68-2, Phb1, Idgf4, Tsp, Ndae1, Chd64, CG13313, Cyp49a1, Lgr1, Paics, Smox, Stt3B, Jhbp12,
Prat, l(2)09851, otp, CG30349, ND-20, CG43366, NKCC, ATPsynC, rst, CG10341, dysf, Ttd14, Snp, CG34132, pcs, CCT3, mRpL39, Sf3b3, Fur1, mfas, rtet, CG13698, SdhA, Mitofilin, mRpL43,
lama, ATbp, CG17999, mRpS5, pths, CG10208, Gar1, CG11444, Trpm, nrv1, CG33465, nemy, CG32278, CG7016, Spn100A, Qsox1, Pde8, tko, Dld, CG13284, CG4678, Vha55, und, Sox100B, CG15629,
bou, fkh, CG10657, CG3902, mys, bru1, LysRS, milt, Vha44, CG13362, tx, anox, Fdx2, CCT2
